GO term: beta-galactoside alpha-2,6-sialyltransferase activity
Species: Rattus norvegicus
Database: Gene Ontology annotations
Description: Catalysis of the reaction: CMP-N-acetylneuraminate + beta-D-galactoside = N-acetyl-alpha-neuraminyl-(2->6)-beta-D-galactosyl derivative + CMP + H+.
Identifier: GO:0003835
Synonyms: beta-galactosamide alpha-2,6-sialyltransferase activity; beta-galactoside alpha-(2,6)-sialyltransferase
Parent terms: is a sialyltransferase activity
Aspect: molecular function
Evidence codes: EXP inferred from experiment; IBA biological aspect of ancestor; IEA electronic annotation; ISO sequence orthology; ISS sequence or structural similarity

Genes annotated directly (2):
- St6gal2 (ST6 beta-galactoside alpha-2,6-sialyltransferase 2): enables, IEA; ISS; IBA; ISO
- St6gal1 (ST6 beta-galactoside alpha-2,6-sialyltransferase 1): enables, EXP PMID:11278697; EXP PMID:24155237; EXP PMID:3121604; IEA; 3 more
